Gene set: MP_DEVELOPMENTAL_CATARACT
Species: Mus musculus
Database: MSigDB 2026.2.Mm, Mammalian Phenotype Ontology
Description: a lens opacity that is present before or at birth
Exact source: MP:0031345

Members (12):
Foxe3 Crygc Crybb2 Ehd1 Pax6 Zic3 Col4a1 Ercc2 Cryba1 Tbc1d20 Lss Mip
